# hsa-miR-3613-5p

Organism: Homo sapiens
Source: ENCORI (starBase), predicted sites supported by Argonaute CLIP-seq

Targets (270):
ABCA2, ABHD17C, AC126283.1, AFF3, AKIRIN2, AKR1B1, AMMECR1L, ANK2, ANKRD12, ANKRD52, ANP32B, AP3S1, APC, APPBP2, ARF4, ARFGAP3, ARFGEF2, ARID4B, ARIH1, ASPM, ATP2A2, ATP5PF, ATP7A, ATXN3, AUNIP,
BASP1, BBX, BLTP3A, BMPR2, BRINP1, C21orf91, CAMK2D, CAMK4, CARM1, CBLN2, CCNJ, CDC14A, CDK6, CDV3, CFAP97, CHD9, CHN1, CHST11, CKAP5, CLOCK, CNOT4, COL5A2, COPS2, CST3, CTDSPL2,
CTSH, CUL2, CUL4B, CYP1B1, DCTN2, DCUN1D1, DDX1, DESI2, DNAJB9, DST, EDEM3, EIF2AK2, EIF4A1, ELAVL2, ENAH, EPHA5, EPHA7, EXOC4, EYA4, F11R, FAM120A, FBXO3, FBXO30, FBXO32, FIGN,
FLII, FLNA, FLVCR1, FOXJ3, FOXRED1, FRMD6, G3BP1, GALNT1, GATA2, GCC2, GDF11, GNAS, GORASP2, GPD2, GPR176, HACD2, HIPK1, HMMR, HNRNPA1, HOXD10, HTD2, ID2, IDH2, IFI16, IGF1R,
IKZF2, IL6ST, IRAK1BP1, ITM2A, ITPRIPL2, KCTD2, KDM3B, KIAA1143, KIF23, KIF24, KIF3A, KLB, KLHL24, KLHL3, KLHL8, KMT2A, KMT2E, KPNA5, LCOR, LCORL, LMBRD2, LMNB2, LNPK, LRP5, LRRC17,
LRRC58, MAP3K1, MARCKS, MBD4, MBNL2, MBOAT2, MCM2, MED13L, MEF2A, MEF2C, MIA3, MID1, MKLN1, MMRN2, MNAT1, MOSPD2, MSL1, MTDH, MTF2, NDRG2, NDUFS8, NFAT5, NFIB, NHLRC2, NPR3,
NR4A2, NTRK3, NUCB2, NUDT21, NUP160, NUP54, OSTC, OTUD6B, PACRGL, PACSIN2, PAQR5, PARVA, PATL1, PCSK5, PDCD2, PDE4D, PDE8A, PGAP1, PKN2, PLA2G12A, POGK, PPARGC1A, PPIL4, PPM1A, PPP1CC,
PPP4R3A, PRKAR1A, PSMD3, PSME3IP1, PTEN, PTK7, PYGL, QSER1, RAB10, RAB1A, RAB3GAP2, RAC1, RAD23A, RAP1B, RC3H2, RCN1, RELN, REST, RFX3, RND3, RNF125, RNF217, RPP14, RRAS2, RRM2,
RRM2B, RYBP, SCAF8, SCRIB, SEC22C, SEC63, SENP3-EIF4A1, SEPTIN3, SERTAD2, SESN3, SH3D19, SHE, SLC30A7, SLC6A6, SLC7A11, SMAD5, SMC3, SMURF2, SNX16, SNX27, SOX5, SRI, SRL, SRSF10, STAM,
STK11, SUMO2, SYNC, TAL1, TENT4B, TFAP2A, THOC2, TICAM2, TIMM10B, TMED7-TICAM2, TMEM106B, TMEM181, TMEM222, TNC, TNRC6B, TRIM71, TRMT1L, TTC19, TWSG1, UBC, UBE2H, UGT8, USP14, USP2, USP9X,
UTRN, VEZF1, VGLL3, VIM, VPS33B, WNK1, WSB2, WWTR1, XPO6, XPR1, YY1, ZBTB20, ZC3H4, ZFHX4, ZFR, ZKSCAN1, ZNF273, ZNF462, ZNF587, ZNF791
